# negative regulation of smooth muscle cell-matrix adhesion (GO:2000098)

Organism: Mus musculus
Source: miEAA, GO Annotations indirect mature

microRNAs (23):
- mmu-miR-30a-5p
- mmu-miR-125b-2-3p
- mmu-miR-483-5p
- mmu-miR-30b-5p
- mmu-miR-224-5p
- mmu-miR-338-3p
- mmu-miR-1894-3p
- mmu-miR-30d-5p
- mmu-miR-30c-5p
- mmu-miR-3089-5p
- mmu-miR-599
- mmu-miR-320-3p
- mmu-miR-30e-5p
- mmu-miR-709
- mmu-miR-3470b
- mmu-miR-1943-5p
- mmu-miR-3059-5p
- mmu-miR-875-3p
- mmu-miR-384-5p
- mmu-miR-546
- mmu-miR-1970
- mmu-miR-298-5p
- mmu-miR-1195
